Organism: Homo sapiens
Source: ChEA3 tissue library, colon
Content: genes co-expressed with the factor in samples of this tissue

Co-expressed genes (300):
DAGLB, KLHL11, RLF, DDIT3, GADD45B, CSRNP1, CWC25, ASTL, DUSP2, SLC25A25, TSC22D2, ZNF324, ZNF263, SNIP1, PTCD1, TIPARP, LSMEM1, ZBTB43, GADD45A, KLHL15, SIRT1, TULP2, ZNF597, FBXO33, PCF11,
KCNT1, MED26, LRP5L, SERTAD1, CD83, OSER1, U2AF1L4, ZNF628, ITGAE, IQCN, ZNF277, PPP1R15A, SDE2, PSMG4, DDX39A, GPBP1, ZMYM6, ATG14, PIGA, FNIP1, OTUD1, ZNF335, ZNF473, YPEL5, RAB33B,
NXF1, HBEGF, RAET1L, RBM48, PRKRIP1, TRMT10B, ZNF184, PMAIP1, TSPYL2, TMPRSS11BNL, HELQ, IFRD1, AMZ2P1, FOSB, NANOS3, CEP19, ANKDD1A, TNFSF9, ZBTB11, AGTPBP1, CFAP20, NDUFAF5, RANBP6, ZNF543, PER1,
RP11-101E3.5, ZNF165, OVOL1, IER3, CLUL1, FBXO47, KLHL25, NR4A1, AC016831.6, USPL1, AL513412.1, NFKBIA, CYP2A7, GZF1, RAMAC, RIMKLBP1, MARK3, EGR2, DNAJA1, PABIR3, TRIB1, ZNF440, FMO9P, CFAP184, TTC21A,
MYLIP, DIPK2A, IFITM10, CCSER1, SMG1P7, CBX4, TYW1B, PRMT9, SFMBT1, TPO, CLK1, FRG1FP, FBXW7, ARC, RP11-108F13.2, SYAP1, BICD1P1, KLHL40, SLC25A27, IL15, KANSL2, THAP2, KBTBD8, TNFAIP3, CH507-42P11.8,
ANKRD42, PLLP, NR4A2, ZNF92, TXNDC16, ZNF451, KMT5C, ING1, FAM178B, ATF3, CXCR4, ERCC6L2, TMPRSS9, ZFX, RP11-361M10.3, RAB3IP, PCDHA6, PLK2, ZFP36, SPTY2D1, JUND, DBP, ZNF669, SLU7, CHMP4BP1,
H2AC25, INPP5B, SLC38A9, AC005559.3, IER2, PPP4R3A, RNGTT, RP11-51L5.5, TAF4B, MAD1L1, GPN2, ZC3HAV1, NRTN, HRNR, GCC1, MOAP1, TIGD3, H1-10, ZKSCAN5, WDR47, ZNF77, MARK2P17, NOCT, MARK3P3, PLK3,
RP11-231P20.6, RP11-229P13.2, USP17L7, EGR3, LYPD3, ZSCAN21, GTF2B, PPP1R15B, SUPV3L1, CCDC121, IER5, RP11-456P18.2, ZNF460, YTHDC1, HOXD12, BRF1, NEK4, NAP1L1P1, ZNF3, ZNF331, ZNF878, MIDEAS, ZNF124, ADRA2B, SNX16,
ADNP2, DEDD2, CHMP1B, RABGEF1, TPPP, PARD6B, TSC22D3, LRRC37A15P, STEEP1, CFAP144P1, ARMC8, SNX29P1, AC024937.2, CLK4, DNAI2, HOMER1, NAIF1, EN1, SMG1P2, AC025335.1, CFAP45, ZBTB10, H2BP2, OFD1, ROM1,
PRR23C, ZNF143, DDO, PURB, B3GALNT2, RAPGEF6, MRNIP, GABPB1, NFKBID, OVGP1, ATP5PD, KLHL28, GPR156, KLF2, CSTL1, RP11-542C16.2, ABL2, CTD-3035D6.1, CNBD2, PELO, TSPOAP1, DIABLO, AP4E1, SLC7A5P1, USP20,
H2BC19P, LENG9, TCF3P1, RPSAP61, IFT88, NR4A3, JUNB, USP17L2, IRS2, AC007279.2, MARK2P8, TIMM29, TMEM267, RBMX2, RP11-102M11.1, OR4D2, ZNF831, KIDINS220, DUSP1, LSG1, IFNWP2, TENT4B, SUGT1P2, SNAI1, FOS,
HSPBAP1, CACNA1I, DDX3X, RBM39, MAP3K8, RASGEF1B, KDM5A, POMZP3, RP11-727F15.14, RELT, EIF5AP2, RPSAP36, KDM6A, EIF1P3, AC010287.1, BACH1, EXOC8, WHAMM, SOX8, FITM2, LIN7C, ARID4B, DENND4A, RIMBP3C, PHLPP1

Transcription factor: ZNF394 (zinc finger protein 394)
